Organism: Homo sapiens
Source: Human Phenotype Ontology gene annotations

Genes with this phenotype in their diseases (6):
- CATIP (ciliogenesis associated TTC17 interacting protein): spermatogenic failure 54 (OMIM:619379, 1/4)
- MEIOB (meiosis specific with OB-fold): spermatogenic failure 22 (OMIM:617706, 1/4)
- NR5A1 (nuclear receptor subfamily 5 group A member 1): spermatogenic failure 8 (OMIM:613957)
- SYCP2 (synaptonemal complex protein 2): spermatogenic failure 1 (OMIM:258150, 2/4)
- TDRD9 (tudor domain containing 9): spermatogenic failure 30 (OMIM:618110, 1/5)
- TEX15 (testis expressed 15, meiosis and synapsis associated): spermatogenic failure 25 (OMIM:617960, 1/3)

Phenotype: Cryptozoospermia
A type of oligozoospermia in which spermatozoa can be detected in an ejaculate only after centrifugation and inspection of the pellet.
Identifier: HP:0030974
Synonyms: Cryptospermia
Parent terms: is a Oligozoospermia
